# thiol S-methyltransferase activity

Organism: Arabidopsis thaliana
Source: Gene Ontology annotations
Aspect: molecular function
Evidence codes: IBA biological aspect of ancestor; IDA direct assay; IEA electronic annotation

Catalysis of the reaction: S-adenosyl-L-methionine + a thiol = S-adenosyl-L-homocysteine + a thioether.

Genes annotated directly (3):
- HOL1 (HARMLESS TO OZONE LAYER 1): enables, IDA PMID:19419967; IBA; IEA
- HOL2 (S-adenosyl-L-methionine-dependent methyltransferases superfamily protein): enables, IDA PMID:19419967; IEA; IBA
- HOL3 (S-adenosyl-L-methionine-dependent methyltransferases superfamily protein): enables, IDA PMID:19419967; IEA; IBA

Identifier: GO:0018708
Parent terms: is a S-methyltransferase activity; is a S-adenosylmethionine-dependent methyltransferase activity
